methylphenidate
Homo sapiens, DrugCentral

Targets (6):
- ADRA2A (adrenoceptor alpha 2A): pKi 5.252; gpcr
- SLC6A2 (solute carrier family 6 member 2): inhibitor; mechanism of action; pKi 6.18; transporter
- ADRA2B (adrenoceptor alpha 2B): pKi 5.615; gpcr
- SLC6A3 (solute carrier family 6 member 3): inhibitor; mechanism of action; pKi 6.96; transporter
- SLC6A4 (solute carrier family 6 member 4): pKi 4.19; transporter
- ADRA2C (adrenoceptor alpha 2C): pKi 6.068; gpcr
